Organism: Homo sapiens
Source: Harmonizome dataset TISSUES Text-mining Tissue Protein Expression Evidence Scores
Set type: tissue
Association: protein-tissue associations from automated text-mining of biomedical literature
Measurement: association by text-mining

Genes (51):
STK17A, PRRC2A, CTSL, MRS2, CTSF, ABRA, WDHD1, EPGN, USP9X, SERPINB1, GM2A, RBBP9, CTSB, FRY, METAP2, RGMB, LSR, RASD1, GSTA3, GSTA2, GSTA4, GSTA1, YWHAE, NCR3, ME2,
ME1, AK1, DAP, SKAP2, ME3, MAPKAPK2, USF2, ARPP21, CST4, FOXG1, LAP3, PLG, CD79A, GAPDH, GGT1, ACKR1, AQP1, GPI, TSPO, CAT, AQP2, GSN, CTSC, MDH2, MDH1,
SOD2

Set: metacercaria
A tailless encysted late larva of a trematode parasite that is usually the form which is infective for the definitive host. (BRENDA Tissue and Enzyme Source Ontology, BTO_0003927)
